# fructose-6-phosphate binding

Organism: Xenopus tropicalis
Source: Gene Ontology annotations
Aspect: molecular function
Evidence codes: IBA biological aspect of ancestor

Binding to fructose 6-phosphate.

Genes annotated directly (3):
- pfkp (phosphofructokinase, platelet): enables, IBA
- pfkm (phosphofructokinase, muscle): enables, IBA
- gckr (glucokinase regulator): enables, IBA

Identifier: GO:0070095
Synonyms: fructose 6-phosphate binding
Parent terms: is a anion binding; is a carbohydrate derivative binding
